Organism: Homo sapiens
Source: Human Phenotype Ontology gene annotations

Genes with this phenotype in their diseases (35):
- POMT1 (protein O-mannosyltransferase 1): POMT1-related limb-girdle muscular dystrophy R11 (ORPHA:86812, occasional)
- MT-ND5 (mitochondrially encoded NADH dehydrogenase 5): MELAS (ORPHA:550, frequent)
- MT-TH (mitochondrially encoded tRNA histidine): MELAS (ORPHA:550, frequent)
- MT-TF (mitochondrially encoded tRNA phenylalanine): MELAS (ORPHA:550, frequent)
- SLC2A3 (solute carrier family 2 member 3): Huntington disease (ORPHA:399, occasional)
- MT-ND4 (mitochondrially encoded NADH dehydrogenase 4): MELAS (ORPHA:550, frequent)
- PMPCA (peptidase, mitochondrial processing subunit alpha): Autosomal recessive cerebelloparenchymal disorder type 3 (ORPHA:1170, occasional)
- ADA2 (adenosine deaminase 2): Sneddon syndrome (ORPHA:820, frequent)
- MT-CO3 (mitochondrially encoded cytochrome c oxidase III): MELAS (ORPHA:550, frequent)
- MT-TQ (mitochondrially encoded tRNA glutamine): MELAS (ORPHA:550, frequent)
- MAPT (microtubule associated protein tau): Progressive supranuclear palsy-predominant parkinsonism syndrome (ORPHA:240085, occasional)
- CACNA1H (calcium voltage-gated channel subunit alpha1 H): Childhood absence epilepsy (ORPHA:64280, occasional)
- JRK (Jrk helix-turn-helix protein): Childhood absence epilepsy (ORPHA:64280, occasional)
- MT-CO1 (mitochondrially encoded cytochrome c oxidase I): MELAS (ORPHA:550, frequent)
- MLXIPL (MLX interacting protein like): Williams-Beuren syndrome (OMIM:194050, frequent)
- NF1 (neurofibromin 1): Neurofibromatosis type 1 due to NF1 mutation or intragenic deletion (ORPHA:363700, occasional)
- MT-ND1 (mitochondrially encoded NADH dehydrogenase 1): MELAS (ORPHA:550, frequent)
- ELN (elastin): Williams-Beuren syndrome (OMIM:194050, frequent)
- DARS2 (aspartyl-tRNA synthetase 2, mitochondrial): Leukoencephalopathy with brain stem and spinal cord involvement-high lactate syndrome (ORPHA:137898, occasional)
- NOTCH3 (notch receptor 3): CADASIL (ORPHA:136, occasional)
- HTT (huntingtin): Huntington disease (ORPHA:399, occasional)
- GABRG2 (gamma-aminobutyric acid type A receptor subunit gamma2): Childhood absence epilepsy (ORPHA:64280, occasional)
- MT-TS2 (mitochondrially encoded tRNA serine 2 (AGU/C)): MELAS (ORPHA:550, frequent)
- ABCD1 (ATP binding cassette subfamily D member 1): X-linked cerebral adrenoleukodystrophy (ORPHA:139396, occasional)
- MT-TL1 (mitochondrially encoded tRNA leucine 1 (UUA/G)): MELAS (ORPHA:550, frequent)
- MT-TW (mitochondrially encoded tRNA tryptophan): MELAS (ORPHA:550, frequent)
- MT-TS1 (mitochondrially encoded tRNA serine 1 (UCN)): MELAS (ORPHA:550, frequent)
- GABRA1 (gamma-aminobutyric acid type A receptor subunit alpha1): Childhood absence epilepsy (ORPHA:64280, occasional)
- KCNC3 (potassium voltage-gated channel subfamily C member 3): Spinocerebellar ataxia type 13 (ORPHA:98768, frequent)
- MT-CO2 (mitochondrially encoded cytochrome c oxidase II): MELAS (ORPHA:550, frequent)
- PRKAR1B (protein kinase cAMP-dependent type I regulatory subunit beta): PRKAR1B-related neurodegenerative dementia with intermediate filaments (ORPHA:412066, frequent)
- MT-ND6 (mitochondrially encoded NADH dehydrogenase 6): MELAS (ORPHA:550, frequent)
- PSMD12 (proteasome 26S subunit, non-ATPase 12): 17q24.2 microdeletion syndrome (ORPHA:529962, frequent)
- BPTF (bromodomain PHD finger transcription factor): 17q24.2 microdeletion syndrome (ORPHA:529962, frequent)
- GABRB3 (gamma-aminobutyric acid type A receptor subunit beta3): Childhood absence epilepsy (ORPHA:64280, occasional)

Phenotype: Impaired visuospatial constructive cognition
Reduced ability affecting mainly visuospatial cognition which may be tested using pattern construction (for example by Differential Ability Scales, which test a person's strengths and weaknesses across a range of intellectual abilities).
Identifier: HP:0010794
Parent terms: is a Specific learning disability
